Curated Gene Ontology annotations of one organism
Evidence codes: EXP inferred from experiment; ISS sequence or structural similarity

centrosome (cellular component, GO:0005813)
- TP53 (Cellular tumor antigen p53): located in, ISS

cytoplasm (cellular component, GO:0005737)
- TP53: located in, ISS

endoplasmic reticulum (cellular component, GO:0005783)
- TP53: located in, ISS

extracellular region (cellular component, GO:0005576)
- IFNG (Interferon gamma): located in, ISS
- IGHA (Immunoglobulin heavy constant alpha): located in, EXP PMID:21645650; located in, EXP PMID:32251747
- MFGE8 (Lactadherin): located in, ISS
- JCHAIN (Immunoglobulin J chain): located in, EXP PMID:32251747; located in, EXP PMID:21645650
- CGA (Glycoprotein hormones alpha chain): located in, ISS
- PIGR (Polymeric immunoglobulin receptor): located in, EXP PMID:21645650; located in, EXP PMID:32251747

follicle-stimulating hormone complex (cellular component, GO:0016914)
- CGA: part of, ISS

membrane (cellular component, GO:0016020)
- MFGE8: located in, ISS
- FSHR (Follicle-stimulating hormone receptor): located in, ISS

mitochondrial inner membrane (cellular component, GO:0005743)
- MT-ND2 (NADH-ubiquinone oxidoreductase chain 2): located in, ISS
- MT-ND5 (NADH-ubiquinone oxidoreductase chain 5): located in, ISS
- MT-ND4L (NADH-ubiquinone oxidoreductase chain 4L): located in, ISS
- MT-ND1 (NADH-ubiquinone oxidoreductase chain 1): located in, ISS
- MT-CO3 (Cytochrome c oxidase subunit 3): located in, ISS
- MT-ND4 (NADH-ubiquinone oxidoreductase chain 4): located in, ISS
- MT-CO2 (Cytochrome c oxidase subunit 2): located in, ISS
- MT-ND3 (NADH-ubiquinone oxidoreductase chain 3): located in, ISS
- MT-CO1 (Cytochrome c oxidase subunit 1): located in, ISS
- MT-ND6 (NADH-ubiquinone oxidoreductase chain 6): located in, ISS
- MT-CYB (Cytochrome b): located in, ISS

mitochondrial matrix (cellular component, GO:0005759)
- TP53: located in, ISS

mitochondrion (cellular component, GO:0005739)
- TP53: located in, ISS

nucleus (cellular component, GO:0005634)
- TP53: located in, ISS

pentameric IgM immunoglobulin complex (cellular component, GO:0071756)
- JCHAIN: part of, ISS

plasma membrane (cellular component, GO:0005886)
- IGHA: located in, ISS
- FSHR: located in, ISS
- PIGR: located in, ISS

protein-containing complex (cellular component, GO:0032991)
- ALB (Albumin): part of, ISS

proton-transporting ATP synthase complex (cellular component, GO:0045259)
- MT-ATP6 (ATP synthase F(0) complex subunit a): part of, ISS
- MT-ATP8 (ATP synthase F(0) complex subunit 8): part of, ISS

respiratory chain complex I (cellular component, GO:0045271)
- MT-ND4L: part of, ISS

respiratory chain complex IV (cellular component, GO:0045277)
- MT-CO3: part of, ISS
- MT-CO2: part of, ISS
- MT-CO1: part of, ISS

signaling receptor complex (cellular component, GO:0043235)
- FSHR: part of, ISS

DNA damage response (biological process, GO:0006974)
- TP53: involved in, ISS

G protein-coupled receptor signaling pathway (biological process, GO:0007186)
- CGA: involved in, ISS
- FSHR: involved in, ISS

cellular response to calcium ion starvation (biological process, GO:0072732)
- ALB: involved in, ISS

cellular response to follicle-stimulating hormone stimulus (biological process, GO:0071372)
- FSHR: involved in, ISS

cellular response to starvation (biological process, GO:0009267)
- ALB: involved in, ISS

circadian behavior (biological process, GO:0048512)
- TP53: involved in, ISS

entrainment of circadian clock by photoperiod (biological process, GO:0043153)
- TP53: involved in, ISS

follicle-stimulating hormone signaling pathway (biological process, GO:0042699)
- FSHR: involved in, ISS

mitochondrial electron transport, NADH to ubiquinone (biological process, GO:0006120)
- MT-ND2: involved in, ISS
- MT-ND5: involved in, ISS
- MT-ND1: involved in, ISS
- MT-ND4: involved in, ISS
- MT-ND3: involved in, ISS
- MT-ND6: involved in, ISS

mitochondrial respiratory chain complex I assembly (biological process, GO:0032981)
- MT-ND2: involved in, ISS
- MT-ND5: involved in, ISS
- MT-ND1: involved in, ISS
- MT-ND4: involved in, ISS
- MT-ND6: involved in, ISS

negative regulation of DNA-templated transcription (biological process, GO:0045892)
- TP53: involved in, ISS

negative regulation of mitochondrial depolarization (biological process, GO:0051902)
- ALB: involved in, ISS

positive regulation of ERK1 and ERK2 cascade (biological process, GO:0070374)
- FSHR: involved in, ISS

positive regulation of intrinsic apoptotic signaling pathway (biological process, GO:2001244)
- TP53: involved in, ISS

positive regulation of phosphatidylinositol 3-kinase/protein kinase B signal transduction (biological process, GO:0051897)
- FSHR: involved in, ISS

positive regulation of steroid biosynthetic process (biological process, GO:0010893)
- CGA: involved in, ISS

positive regulation of transcription by RNA polymerase II (biological process, GO:0045944)
- TP53: involved in, ISS

proton motive force-driven ATP synthesis (biological process, GO:0015986)
- MT-ATP6: involved in, ISS

proton transmembrane transport (biological process, GO:1902600)
- MT-ATP6: involved in, ISS

regulation of signaling receptor activity (biological process, GO:0010469)
- CGA: involved in, ISS

respiratory chain complex IV assembly (biological process, GO:0008535)
- MT-CO3: involved in, ISS

DNA binding (molecular function, GO:0003677)
- ALB: enables, ISS

DNA-binding transcription factor activity, RNA polymerase II-specific (molecular function, GO:0000981)
- TP53: enables, ISS

NADH dehydrogenase (ubiquinone) activity (molecular function, GO:0008137)
- MT-ND2: enables, ISS
- MT-ND5: enables, ISS
- MT-ND4L: enables, ISS
- MT-ND1: enables, ISS
- MT-ND4: enables, ISS
- MT-ND3: enables, ISS
- MT-ND6: enables, ISS

RNA polymerase II cis-regulatory region sequence-specific DNA binding (molecular function, GO:0000978)
- TP53: enables, ISS

cytochrome-c oxidase activity (molecular function, GO:0004129)
- MT-CO3: enables, ISS
- MT-CO2: enables, ISS; contributes to, ISS
- MT-CO1: enables, ISS; contributes to, ISS

enterobactin binding (molecular function, GO:1903981)
- ALB: enables, ISS

fatty acid binding (molecular function, GO:0005504)
- ALB: enables, ISS

follicle-stimulating hormone activity (molecular function, GO:0016913)
- CGA: enables, ISS

follicle-stimulating hormone receptor activity (molecular function, GO:0004963)
- FSHR: enables, ISS

molecular condensate scaffold activity (molecular function, GO:0140693)
- TP53: enables, ISS

oxygen binding (molecular function, GO:0019825)
- ALB: contributes to, ISS

promoter-specific chromatin binding (molecular function, GO:1990841)
- TP53: enables, ISS

proton channel activity (molecular function, GO:0015252)
- MT-ATP6: enables, ISS

pyridoxal phosphate binding (molecular function, GO:0030170)
- ALB: enables, ISS

toxic substance binding (molecular function, GO:0015643)
- ALB: enables, ISS

Organism: Equus asinus
